# UGAUUCC

Organism: Arabidopsis thaliana
Source: miEAA, miRBase Seed family mature

microRNAs (1):
- ath-miR832-3p
